Organism: Xenopus laevis
Source: Gene Ontology annotations
Aspect: molecular function
Evidence codes: IEA electronic annotation

Genes annotated directly (3):
- ebp.L: enables, IEA
- ebp.S: enables, IEA
- ebpl.S (EBP like S homeolog): enables, IEA

GO term: cholestenol delta-isomerase activity
Catalysis of the reaction: 5-alpha-cholest-7-en-3-beta-ol = 5-alpha-cholest-8-en-3-beta-ol.
Identifier: GO:0047750
Synonyms: cholestenol D-isomerase activity
Parent terms: is a intramolecular oxidoreductase activity, transposing C=C bonds
